# PMC2997007__F5

Organism: Homo sapiens
Source: Harmonizome dataset PFOCR Pathway Figure Associations 2023
Set type: pathway

Candidate master switch molecules and signaling pathways involved in LPS-induced inflammatory response of monocyte THP-1 cells (Pathway Figure Optical Character Recognition, )

Genes (29):
- TNFRSF10C (TNF receptor superfamily member 10c)
- SP1 (Sp1 transcription factor)
- TIMP1 (TIMP metallopeptidase inhibitor 1)
- RELA (RELA proto-oncogene, NF-kB subunit)
- ITGA2 (integrin subunit alpha 2)
- ICAM1 (intercellular adhesion molecule 1)
- OSM (oncostatin M)
- TNFRSF11B (TNF receptor superfamily member 11b)
- IL12RB2 (interleukin 12 receptor subunit beta 2)
- TNFRSF10B (TNF receptor superfamily member 10b)
- VCAM1 (vascular cell adhesion molecule 1)
- MITF (melanocyte inducing transcription factor)
- CDH5 (cadherin 5)
- SYK (spleen associated tyrosine kinase)
- CDH1 (cadherin 1)
- STAT1 (signal transducer and activator of transcription 1)
- EGR1 (early growth response 1)
- NOS1 (nitric oxide synthase 1)
- SELP (selectin P)
- ATF2 (activating transcription factor 2)
- BCL2 (BCL2 apoptosis regulator)
- ITGB3 (integrin subunit beta 3)
- CD14 (CD14 molecule)
- IL10 (interleukin 10)
- KITLG (KIT ligand)
- ITGA4 (integrin subunit alpha 4)
- CCR5 (C-C motif chemokine receptor 5)
- SELE (selectin E)
- ETS1 (ETS proto-oncogene 1, transcription factor)

Study: PMC2997007
Link: https://pfocr.wikipathways.org/figures/PMC2997007__F5.html
